# Submedial nucleus of the thalamus

Organism: Mus musculus
Source: Enrichr library Allen Brain Atlas
Set type: genes expressed above or below the brain average in a brain structure
Resource: http://www.brain-map.org/

Up-regulated or higher (301):
Sufu, Mettl8, Gdpd5, Tbck, Dus4l, Rrad, Marco, Snx29, Tspan33, Samd5, Stat4, Aspm, Zap70, Cfb, Fem1c, Bmal1, Abhd12b, Tdrd7, Ero1b, Ccdc136, AIM1, Plcb4, Zfp428, Creg1, Adap2,
Rasl11a, Nin, Tm7sf2, Grid2ip, Ceacam20, Magee2, Trnau1ap, Tsga13, Lrtm2, Ogg1, Spen, Fam20c, Rbm27, Gjc1, Nanos1, Zfp41, Tecta, Rims2, Srsf9, Slc23a2, Ctxn2, Selp, Vangl1, Oprm1, Mepe,
Itga2, Ifit1, Cacng4, Kcnk16, Prkcd, Pak1ip1, Avpi1, Gli2, Inpp4b, Fam185a, Secisbp2l, Tekt5, Chst10, Il13ra2, Zfhx3, Aebp1, Tnnt1, C15ORF26, Neurl2, Rgs16, Nkd1, Stxbp4, Maob, Slc5a9, Kcnj12,
Shc3, Cenpk, Slc15a5, Ly6g6c, Gstcd, L1cam, Plekhg1, Sntb1, Itgae, Phf13, Jam2, Ap1g2, Pkmyt1, Iyd, Adarb1, Osbpl5, St3gal4, Tmem8b, Zdhhc22, Rab37, Plekha7, Slc37a1, Cacna1c, LOC102288414, Tox,
Apobec4, Tgfb1, Adgrg6, Lif, Grm1, Dpys, Crygc, Sirt4, Timp3, Kcnip4, Zfp423, Haao, Adarb2, Ramp3, Lrrc15, C9ORF142, Prss45, Alpi, Ppp4r4, Pmvk, Col4a1, Ntng1, Gbx1, Ghrl, Gdf11,
Colec11, Anapc7, Tm4sf20, Nags, Plin4, Ankrd34c, Phactr4, Sdk2, Zmat4, Spock3, Phlpp1, Tpo, Suv39h2, Osbpl3, Ybey, Sdhaf3, Rad50, Gpr4, Akr1e1, Meox2, Esyt2, Rreb1, Zcchc3, Stx11, Ets1,
Klf6, C17ORF74, Cnn2, Syt9, Xrra1, Cnksr3, Pdp1, Hip1r, Tgds, Agrn, Avpr1a, C2ORF88, Eml1, Syde2, Rab3c, Cybb, Fhdc1, Otos, P2ry1, Col2a1, Ccdc134, Chaf1b, Arhgap28, Glipr2, Trpm6,
Pappa2, AKR1C4, Kcnn3, Erg, Gpc1, Prkch, Mef2a, Mpv17l2, Shc1, Gli1, Dync1li1, Gabra4, Cacna1g, Mrps28, Thsd1, Gtf2ird1, ZNF226, Col25a1, Mtx2, Pgpep1l, Sgo2a, Fmnl3, Mapk1ip1l, Gngt1, Gpat2,
Rcsd1, Rora, Setbp1, Gpr153, Adra2b, Xylt2, Crybb3, Gfod2, Neil2, Lef1, Ctsz, Ddhd1, Ptpn3, Adgra1, Kel, Fryl, Brd1, Cd3d, Mical2, Cldn14, Agfg1, Galnt5, Elf1, Ifi35, Shisal1,
Dlgap5, Iah1, Cntn3, Zbtb5, Mgat5b, Ccdc116, Slitrk6, Pcdhgc3, Pgap1, Zfp804a, Septin10, Tln2, Prdx4, Kcnj9, Kcnc2, Ifnb1, Xirp2, Stard6, Ttc19, Ppp2r5d, Chrna4, Hrh3, Vgll1, Dsg3, Rorb,
Slc29a1, Rbm6, Ptpn4, Sh3d19, Snupn, Ptpn14, Marchf3, Cyp17a1, Rtl3, Clmn, Ptk6, Pirb, Camk2d, Gnb3, Socs6, Pde7b, Flnb, Uros, Rhoc, Inpp5a, Amotl1, Tcf7l2, Bank1, Ddah1, Cit,
Gss, Pcdhga2, Rem1, Mospd2, Zpbp, Tlr9, Spon1, Fgf2, Gpr12, Prox1, Fbxo17, Shisa9, Pard6b, Exoc3l2, Tox3, Or14j1, Asb9, C11ORF53, Efna4, Srgap1, Egr4, Rims3, Grk5, Postn, Pyy,
Zfp579

Down-regulated or lower (300):
Aadacl4, Acp1, Acsm3, Acsm4, Afdn, Ahdc1, Aif1l, Akap14, Ano2, Arl5b, Armc3, Asb10, Asf1b, Bach1, Best2, Bhmt, Bloc1s3, C11ORF49, C11ORF65, C11ORF86, C16ORF90, C1ORF50, C2ORF69, C2ORF80, C3,
C4ORF47, C6ORF165, C8ORF59, Ca13, Caln1, Cby2, Ccdc126, Ccdc14, Cdc42bpg, Cdc45, Cdca5, Cdk2ap1, Cenpq, Chst15, Clvs2, Cmtm3, Cntf, Cog8, Col6a1, Copb2, Cox17, Cpn2, Csrp3, Scp2, Ctsh,
Cyp27b1, Dbi, Ddr2, Dennd3, Dhrs7, Diaph1, Dio3, Dlgap2, Dmgdh, Dmrt1, Gpt, Dpagt1, Dpm2, Dpp3, Dppa2, Dpysl4, Edn1, Eif3k, Enpp2, Entpd6, Ephx1, F2rl3, Fbxl12, Foxs1, Frat2, Fst,
Fundc1, G6pc1, Gal3st4, Garin5b, Gcgr, Gk5, Glis2, Gmip, Gmppa, Gna15, Gorab, Gpam, Gpr143, Gprasp3, Grhpr, Grxcr2, Gse1, Gstm5, Gtf2e2, Gulp1, GZMH, Hmgcl, Hoxc13, Hrh4, Hsd11b2,
Hspa14, Htra1, Hyal4, Ifi204, Igsf9, Ikzf4, Immp2l, Ipp, Jagn1, Jak1, Jmjd6, Katnip, Kcnc4, Kcnip1, Kcns3, Kdm1a, Khk, KIAA0586, KIAA1522, Kif6, Kifc1, Sco1, Klb, Klhl8, Krt15,
Krt25, Larp7, Las1l, Lck, Lefty1, Lman1, LOC100652824, Loxl1, Lrp10, Lrrc10b, Lrrc55, Lrrc8e, Lysmd2, Lyzl4, Lztfl1, Mad2l1, Manbal, Mc1r, Mcee, Mlc1, Mmp8, Mov10l1, Mrpl24, Mrps18c, Pip,
Mustn1, Myo5b, Myo7a, Mzt1, Ndufa8, Nedd1, Neil3, Neto2, Nkap, Ntrk3, Nucb1, Nufip1, Nup62, Olfm4, Omd, Onecut2, Oxa1l, Pan3, Pcdh7, Pcgf3, Pdcd1lg2, Pdgfd, Pdia4, Pdlim4, Pdpn,
Peli2, Pf4, Pfkfb3, Pgd, Pgr, Phkg1, Phospho1, Pin4, Plaat3, Plscr5, Pofut4, Pold3, Poldip2, Pop5, Popdc2, Ppp1r14d, Pram1, Prdx6, Prickle3, Prmt9, Prr16, Prrx1, Psd4, Psenen, Psmb10,
Psmd12, Rab34, Rangrf, Rapgef4, Rapgef5, Rasl11b, Rbm47, Rhod, Rmnd5b, Rnaseh2a, Rsad2, Ryr2, Samd4, Scfd2, Scg3, Sdcbp2, Sdr42e1, Septin6, Sf3b4, Slain2, Slc19a2, SLC22A25, Slc22a5, Slc30a8, Slc35b2,
Slc37a4, Slc4a7, Slc6a15, Slc7a14, Slfnl1, Smarcal1, Smc1a, Sntn, Snx17, Sox14, Sp6, Spatc1, Srgap3, Ssbp2, Sstr3, Ssu72, St6gal1, St6galnac6, Stc2, Stk40, Supt7l, Sv2c, Svop, Syde1, Taar6,
Taf2, Tctn2, Tex101, Tfap2a, Thap12, Tle3, Tmem101, Tmem135, Tmem147, Tmem178, Tmem205, Tmem218, Tmem231, Tmem239, Tmtc1, Tnfrsf12a, Tnfsf8, Tnk2, Tnni3k, Tomm70a, Tpbg, Tpp1, Tppp2, Trappc2l, Trim38,
Trpc5, Tst, Tstd1, Ttc16, Ttc22, Ttc9b, Ttr, Tubal3, Tulp4, Txndc8, Ubxn4, Ubxn8, Uspl1, Vsig4, Wdr18, Wdr27, Xkr6, Xtbd1, Ypel5, Zbtb11, Zbtb48, Zcwpw2, Zfand2b, Zfp672
